# TEAD4 (TEA domain transcription factor 4) (part 2 of 5)

Organism: Homo sapiens
Source: TFLink, small- and large-scale evidence

Targets, continued:
ECE2, ECEL1, ECH1, ECHDC1, ECHDC2, ECHDC3, ECHS1, ECI1, ECI2, ECM1, ECPAS, ECSCR, ECSIT, ECT2, EDA, EDA2R, EDAR, EDARADD, EDC3, EDC4, EDDM13, EDEM1, EDEM2, EDEM3, EDF1,
EDIL3, EDN1, EDN2, EDRF1, EEA1, EED, EEF1A1, EEF1A2, EEF1AKMT2, EEF1AKMT3, EEF1AKMT4, EEF1AKMT4-ECE2, EEF1B2, EEF1D, EEF1E1, EEF1E1-BLOC1S5, EEF1G, EEF2, EEF2K, EEF2KMT, EEFSEC, EEIG1, EEIG2, EEPD1, EFCAB10,
EFCAB11, EFCAB12, EFCAB13, EFCAB14, EFCAB6, EFCAB7, EFCAB8, EFCC1, EFEMP1, EFEMP2, EFHB, EFHC1, EFHC2, EFHD1, EFHD2, EFL1, EFNA1, EFNA3, EFNA4, EFNA5, EFNB1, EFNB2, EFNB3, EFR3A, EFR3B,
EFS, EFTUD2, EGF, EGFL7, EGFLAM, EGFR, EGLN2, EGLN3, EGR1, EGR2, EGR3, EGR4, EHBP1, EHBP1L1, EHD1, EHD2, EHD3, EHD4, EHF, EHHADH, EHMT1, EHMT2, EI24, EID1, EID2,
EID2B, EID3, EIF1, EIF1AD, EIF1B, EIF2A, EIF2AK1, EIF2AK2, EIF2AK3, EIF2AK4, EIF2B1, EIF2B2, EIF2B3, EIF2B4, EIF2B5, EIF2D, EIF2S1, EIF2S2, EIF2S3, EIF3A, EIF3B, EIF3D, EIF3E, EIF3F, EIF3G,
EIF3H, EIF3I, EIF3J, EIF3K, EIF3L, EIF3M, EIF4A1, EIF4A2, EIF4A3, EIF4B, EIF4E, EIF4E1B, EIF4E2, EIF4E3, EIF4EBP1, EIF4EBP2, EIF4EBP3, EIF4ENIF1, EIF4G1, EIF4G2, EIF4G3, EIF4H, EIF5, EIF5A, EIF5A2,
EIF5B, EIF6, EIPR1, ELAC1, ELAC2, ELANE, ELAPOR1, ELAPOR2, ELAVL1, ELAVL2, ELAVL3, ELAVL4, ELF1, ELF2, ELF3, ELF4, ELF5, ELFN2, ELK1, ELK4, ELL, ELL2, ELL3, ELMO1, ELMO3,
ELMOD1, ELMOD2, ELMOD3, ELN, ELOA, ELOB, ELOC, ELOF1, ELOVL1, ELOVL2, ELOVL3, ELOVL4, ELOVL5, ELOVL6, ELOVL7, ELP1, ELP2, ELP3, ELP4, ELP5, ELP6, ELSPBP1, EMB, EMC1, EMC10,
EMC2, EMC3, EMC4, EMC6, EMC7, EMC8, EMC9, EMCN, EMD, EME1, EME2, EMG1, EMILIN1, EMILIN2, EML1, EML2, EML3, EML4, EML6, EMP1, EMP3, EMSY, EMX1, EMX2, EN1,
EN2, ENAH, ENAM, ENC1, ENDOD1, ENDOG, ENG, ENGASE, ENHO, ENKD1, ENKUR, ENO1, ENO2, ENO3, ENO4, ENOPH1, ENOSF1, ENOX1, ENOX2, ENPP1, ENPP2, ENPP3, ENPP5, ENSA, ENTPD2,
ENTPD3, ENTPD4, ENTPD5, ENTPD6, ENTPD7, ENTPD8, ENTR1, ENTREP1, ENTREP2, ENTREP3, ENY2, EOGT, EOLA1, EOLA2, EP300, EP400, EP400P1, EPAS1, EPB41, EPB41L1, EPB41L2, EPB41L3, EPB41L4A, EPB41L4B, EPB41L5,
EPB42, EPC1, EPC2, EPCAM, EPDR1, EPG5, EPHA1, EPHA2, EPHA3, EPHA4, EPHA5, EPHA6, EPHA7, EPHB3, EPHB4, EPHX1, EPHX2, EPHX4, EPM2A, EPM2AIP1, EPN1, EPN2, EPN3, EPO, EPOP,
EPOR, EPPK1, EPRS1, EPS15, EPS15L1, EPS8, EPS8L1, EPS8L2, EPSTI1, ERAL1, ERAP1, ERAP2, ERBB2, ERBB3, ERBB4, ERBIN, ERC1, ERC2, ERCC1, ERCC2, ERCC3, ERCC4, ERCC6, ERCC6L, ERCC6L2,
ERCC8, EREG, ERF, ERFE, ERFL, ERG28, ERGIC1, ERGIC2, ERH, ERI1, ERI2, ERI3, ERICH1, ERICH3, ERICH6, ERLEC1, ERLIN1, ERLIN2, ERLN, ERMAP, ERMARD, ERMP1, ERN1, ERN2, ERO1A,
ERO1B, ERP27, ERP29, ERP44, ERRFI1, ERV3-1, ERVFRD-1, ERVK3-1, ERVMER34-1, ERVV-2, ESAM, ESCO1, ESCO2, ESD, ESF1, ESPL1, ESPN, ESPNL, ESR2, ESRP1, ESRP2, ESRRA, ESRRG, ESS2, ESYT1,
ESYT2, ESYT3, ETAA1, ETF1, ETFA, ETFB, ETFBKMT, ETFDH, ETFRF1, ETHE1, ETNK1, ETNK2, ETNPPL, ETS1, ETS2, ETV1, ETV2, ETV3, ETV4, ETV5, ETV6, ETV7, EVA1A, EVA1C, EVI2A,
EVI2B, EVI5, EVL, EVX1, EWSR1, EXD1, EXD2, EXD3, EXO1, EXO5, EXOC1, EXOC1L, EXOC2, EXOC3, EXOC3L1, EXOC3L2, EXOC3L4, EXOC4, EXOC5, EXOC6, EXOC6B, EXOC7, EXOC8, EXOG, EXOSC1,
EXOSC10, EXOSC2, EXOSC3, EXOSC4, EXOSC5, EXOSC6, EXOSC7, EXOSC8, EXOSC9, EXPH5, EXT1, EXT2, EXTL2, EXTL3, EYA1, EYA3, EYA4, EYS, EZH1, EZH2, EZR, F11R, F12, F13A1, F13B,
F2, F2R, F2RL1, F2RL3, F3, F5, F7, F8, FA2H, FAABTP, FAAH, FAAH2, FAAP100, FAAP20, FABP1, FABP3, FABP5, FABP6, FADD, FADS1, FADS2, FADS6, FAF1, FAH, FAHD1,
FAHD2A, FAIM2, FAM107A, FAM107B, FAM110A, FAM110B, FAM110C, FAM111A, FAM111B, FAM114A1, FAM114A2, FAM117A, FAM117B, FAM120A, FAM120AOS, FAM120B, FAM120C, FAM124A, FAM124B, FAM131A, FAM131B, FAM131C, FAM133A, FAM133B, FAM135A,
FAM135B, FAM13A, FAM13B, FAM13C, FAM149A, FAM149B1, FAM151B, FAM156A, FAM161A, FAM161B, FAM162A, FAM162B, FAM163B, FAM167A, FAM168A, FAM168B, FAM169A, FAM171A2, FAM171B, FAM174A, FAM174B, FAM174C, FAM177A1, FAM177B, FAM178B,
FAM180B, FAM181B, FAM182B, FAM185A, FAM186A, FAM187A, FAM193A, FAM193B, FAM199X, FAM204A, FAM20B, FAM20C, FAM216A, FAM217B, FAM219A, FAM219B, FAM220A, FAM221A, FAM222A, FAM222B, FAM227A, FAM227B, FAM228B, FAM229A, FAM229B,
FAM234A, FAM234B, FAM237A, FAM237B, FAM240A, FAM240B, FAM241A, FAM241B, FAM24B, FAM3A, FAM3B, FAM3C, FAM43A, FAM47E, FAM50B, FAM53A, FAM53B, FAM53C, FAM76A, FAM76B, FAM78A, FAM78B, FAM81A, FAM81B, FAM86B1,
FAM86C1P, FAM89A, FAM89B, FAM8A1, FAM91A1, FAM9B, FAM9C, FAN1, FANCA, FANCB, FANCC, FANCD2, FANCE, FANCG, FANCI, FANCL, FANCM, FANK1, FAP, FAR1, FAR2, FARP1, FARP2, FARS2, FARSA,
FAS, FASN, FASTK, FASTKD1, FASTKD2, FASTKD3, FASTKD4, FASTKD5, FAT1, FAT2, FAT3, FAT4, FATE1, FAU, FAXC, FAXDC2, FBF1, FBH1, FBL, FBLL1, FBLN1, FBLN2, FBLN5, FBLN7, FBN1,
FBN2, FBN3, FBP1, FBP2, FBRS, FBRSL1, FBXL12, FBXL13, FBXL14, FBXL15, FBXL16, FBXL17, FBXL18, FBXL19, FBXL2, FBXL20, FBXL3, FBXL4, FBXL5, FBXL7, FBXL8, FBXL9P, FBXO10, FBXO11, FBXO15,
FBXO16, FBXO17, FBXO2, FBXO21, FBXO22, FBXO24, FBXO27, FBXO28, FBXO3, FBXO30, FBXO31, FBXO32, FBXO33, FBXO34, FBXO36, FBXO38, FBXO4, FBXO40, FBXO41, FBXO42, FBXO43, FBXO44, FBXO45, FBXO46, FBXO47,
FBXO48, FBXO5, FBXO6, FBXO7, FBXO8, FBXO9, FBXW11, FBXW2, FBXW4, FBXW5, FBXW7, FBXW8, FBXW9, FCER1A, FCER2, FCF1, FCGR2A, FCGRT, FCHO1, FCHO2, FCHSD1, FCHSD2, FCMR, FCN2, FCRL2,
FCRLA, FCRLB, FCSK, FDFT1, FDPS, FDX1, FDX2, FDXACB1, FDXR, FECH, FEM1A, FEM1B, FEM1C, FEN1, FER, FER1L6, FERD3L, FERMT1, FERMT2, FERMT3, FERRY3, FES, FETUB, FEV, FEZ1,
FEZ2, FEZF1, FEZF2, FFAR4, FGA, FGB, FGD1, FGD2, FGD3, FGD4, FGD5, FGD6, FGF1, FGF11, FGF12, FGF13, FGF14, FGF18, FGF19, FGF2, FGF20, FGF21, FGF22, FGF5, FGF7,
FGF9, FGFBP3, FGFR1, FGFR1OP2, FGFR2, FGFR3, FGFR4, FGFRL1, FGGY, FGL1, FH, FHAD1, FHDC1, FHIP1A, FHIP1B, FHIP2B, FHIT, FHL1, FHL2, FHL3, FHOD1, FHOD3, FIBCD1, FIBP, FICD,
FIG4, FIGLA, FIGN, FIGNL1, FIGNL2, FILIP1, FILIP1L, FIMP1, FIP1L1, FIS1, FITM2, FJX1, FKBP10, FKBP14, FKBP15, FKBP1A, FKBP1B, FKBP2, FKBP3, FKBP4, FKBP7, FKBP8, FKBP9, FKBPL, FKRP,
FKSG59, FKTN, FLAD1, FLCN, FLI1, FLII, FLNA, FLNB, FLNC, FLOT1, FLOT2, FLRT1, FLRT2, FLRT3, FLT1, FLT3, FLT3LG, FLVCR1, FLVCR2, FLYWCH1, FLYWCH2, FMC1, FMN1, FMN2, FMNL2,
FMNL3, FMO4, FMO5, FMR1, FMR1NB, FN1, FN3K, FN3KRP, FNBP1, FNBP1L, FNBP4, FNDC1, FNDC11, FNDC3A, FNDC3B, FNDC4, FNDC5, FNDC8, FNIP1, FNIP2, FNTA, FNTB, FOCAD, FOLR1, FOLR2,
FOLR3, FOS, FOSB, FOSL1, FOSL2, FOXA1, FOXA2, FOXA3, FOXB1, FOXB2, FOXC1, FOXC2, FOXD1, FOXD3, FOXE1, FOXF1, FOXG1, FOXH1, FOXI2, FOXJ1, FOXJ2, FOXJ3, FOXK1, FOXK2, FOXL1,
FOXL2, FOXL2NB, FOXL3, FOXM1, FOXN2, FOXN3, FOXN4, FOXO1, FOXO3, FOXO4, FOXO6, FOXP1, FOXP2, FOXP4, FOXQ1, FOXRED1, FOXRED2, FOXS1, FPGS, FPGT, FPR1, FPR3, FRA10AC1, FRAS1, FRAT1,
FRAT2, FREM2, FREM3, FRG1, FRK, FRMD3, FRMD4A, FRMD4B, FRMD5, FRMD6, FRMD7, FRMD8, FRMPD1, FRMPD4, FRRS1, FRRS1L, FRS2, FRS3, FRY, FRYL, FRZB, FSAF1, FSBP, FSCN1, FSCN2,
FSD1, FSIP1, FSIP2, FST, FSTL1, FSTL3, FSTL4, FSTL5, FTCD, FTCDNL1, FTH1, FTL, FTO, FTSJ1, FTSJ3, FUBP1, FUBP3, FUCA1, FUCA2, FUNDC1, FUNDC2, FUOM, FURIN, FUS, FUT1,
FUT3, FUT4, FUT5, FUT8, FUT9, FUZ, FXN, FXR1, FXR2, FXYD3, FXYD5, FXYD6, FXYD7, FYB2, FYCO1, FYN, FYRD1, FYTTD1, FZD1, FZD10, FZD2, FZD3, FZD4, FZD5, FZD6,
FZD7, FZD8, FZD9, FZR1, G0S2, G2E3, G3BP1, G3BP2, G6PC1, G6PC3, G6PD, GAA, GAB1, GAB2, GAB3, GABARAP, GABARAPL1, GABARAPL2, GABBR1, GABBR2, GABPA, GABPB1, GABPB2, GABRA1, GABRA3,
GABRA5, GABRA6, GABRB1, GABRB3, GABRE, GABRG1, GABRG2, GABRP, GABRQ, GABRR2, GAD1, GAD2, GADD45A, GADD45B, GADD45G, GADD45GIP1, GADL1, GAK, GAL3ST1, GAL3ST2, GAL3ST4, GALC, GALE, GALK1, GALK2,
GALM, GALNS, GALNT1, GALNT10, GALNT11, GALNT12, GALNT13, GALNT14, GALNT16, GALNT17, GALNT18, GALNT2, GALNT3, GALNT4, GALNT5, GALNT6, GALNT7, GALNT8, GALNT9, GALNTL5, GALNTL6, GALP, GALR2, GALR3, GALT,
GAMT, GAN, GANAB, GANC, GAP43, GAPDH, GAPVD1, GAR1, GAREM1, GAREM2, GARIN1B, GARIN2, GARIN5A, GARNL3, GARRE1, GARS1, GART, GAS1, GAS2, GAS2L1, GAS2L2, GAS2L3, GAS6, GAS7, GASK1A,
GASK1B, GAST, GATA1, GATA2, GATA3, GATA4, GATA6, GATAD1, GATAD2A, GATAD2B, GATB, GATC, GATD1, GATM, GBA1, GBA2, GBE1, GBF1, GBGT1, GBP2, GBP3, GBP4, GBP5, GBX1, GBX2,
GCA, GCAT, GCC1, GCC2, GCDH, GCFC2, GCH1, GCHFR, GCKR, GCLC, GCLM, GCM2, GCN1, GCNT1, GCNT2, GCNT3, GCSAM, GCSAML, GCSH, GDA, GDAP1, GDAP1L1, GDAP2, GDE1, GDF1,
GDF11, GDF15, GDF2, GDF3, GDF6, GDF7, GDF9, GDI1, GDI2, GDNF, GDPD1, GDPD2, GDPD3, GDPD4, GDPD5, GDPGP1, GEM, GEMIN2, GEMIN5, GEMIN6, GEMIN7, GEMIN8, GEN1, GET1, GET3,
GET4, GFAP, GFER, GFI1, GFI1B, GFM1, GFM2, GFOD1, GFOD2, GFPT1, GFPT2, GFRA1, GFRA2, GFRA3, GFUS, GFY, GGA1, GGA2, GGA3, GGACT, GGCT, GGCX, GGH, GGN, GGNBP2,
GGPS1, GGT1, GGT7, GGTLC2, GH1, GH2, GHDC, GHITM, GHR, GHRHR, GHRL, GHSR, GID4, GID8, GIGYF1, GIGYF2, GIMAP2, GIMAP4, GIMD1, GIN1, GINM1, GINS1, GINS2, GINS3, GINS4,
GIPC1, GIPC2, GIPC3, GIPR, GIT1, GJA3, GJA5, GJB1, GJB3, GJB7, GJC1, GJC2, GJC3, GJD3, GJD4, GK, GK5, GLA, GLB1, GLB1L, GLB1L2, GLB1L3, GLCCI1, GLCE, GLDC,
GLE1, GLG1, GLI1, GLI2, GLI3, GLI4, GLIPR1L1, GLIPR1L2, GLIPR2, GLIS1, GLIS2, GLIS3, GLMN, GLMP, GLO1, GLOD4, GLP2R, GLRA1, GLRA2, GLRA3, GLRB, GLRX, GLRX2, GLRX3, GLRX5,
GLS, GLS2, GLT8D1, GLT8D2, GLTP, GLTPD2, GLUD1, GLUD2, GLUL, GLYATL1, GLYATL2, GLYCTK, GLYR1, GM2A, GMCL1, GMDS, GMEB1, GMEB2, GMFB, GMFG, GMIP, GMNN, GMPPA, GMPPB, GMPR,
GMPR2, GMPS, GNA11, GNA12, GNA13, GNA14, GNAI1, GNAI2, GNAI3, GNAL, GNAO1, GNAQ, GNAS, GNAT2, GNAZ, GNB1, GNB1L, GNB2, GNB3, GNB4, GNB5, GNE, GNG10, GNG12, GNG2,
GNG3, GNG4, GNG5, GNG7, GNL1, GNL2, GNL3, GNL3L, GNMT, GNPAT, GNPDA1, GNPDA2, GNPNAT1, GNPTAB, GNPTG, GNS, GOLGA1, GOLGA2, GOLGA3, GOLGA4, GOLGA5, GOLGA7, GOLGA7B, GOLGA8A, GOLGA8B,
GOLGB1, GOLIM4, GOLM1, GOLM2, GOLPH3, GOLPH3L, GOLT1A, GOLT1B, GON4L, GON7, GOPC, GORAB, GORASP1, GORASP2, GOSR1, GOSR2, GOT1, GOT1L1, GOT2, GP1BB, GP6, GP9, GPA33, GPAA1, GPALPP1,
GPAM, GPANK1, GPAT3, GPAT4, GPATCH11, GPATCH2, GPATCH3, GPATCH4, GPATCH8, GPBAR1, GPBP1, GPBP1L1, GPC1, GPC2, GPC3, GPC4, GPC6, GPCPD1, GPD1, GPD1L, GPD2, GPER1, GPHA2, GPHRA, GPHRB,
GPI, GPIHBP1, GPKOW, GPLD1, GPM6A, GPM6B, GPN1, GPN2, GPN3, GPNMB, GPR107, GPR108, GPR137, GPR137B, GPR137C, GPR139, GPR146, GPR148, GPR149, GPR153, GPR155, GPR156, GPR157, GPR158, GPR160,
GPR161, GPR162, GPR176, GPR180, GPR183, GPR19, GPR20, GPR21, GPR27, GPR3, GPR32, GPR35, GPR37, GPR37L1, GPR39, GPR45, GPR55, GPR6, GPR63, GPR68, GPR75, GPR78, GPR85, GPR87, GPRASP1,
GPRASP3, GPRC5A, GPRC5B, GPRC5C, GPRIN1, GPRIN2, GPS2, GPSM1, GPSM3, GPT, GPT2, GPX1, GPX4, GPX5, GPX8, GRAMD1A, GRAMD1B, GRAMD1C, GRAMD2A, GRAMD2B, GRAMD4, GRAP2, GRB10, GRB14, GRB2,
GRB7, GREB1, GREB1L, GREM1, GREP1, GRHL1, GRHL2, GRHL3, GRHPR, GRIA1, GRIA2, GRIA4, GRID2, GRID2IP, GRIFIN, GRIK2, GRIK3, GRIK4, GRIN1, GRIN2A, GRIN2C, GRIN2D, GRIN3A, GRIN3B, GRINA,
GRIP1, GRIPAP1, GRK2, GRK3, GRK4, GRK5, GRK6, GRM1, GRM2, GRM3, GRM5, GRM8, GRN, GRPEL2, GRPR, GRSF1, GRTP1, GRWD1, GRXCR1, GRXCR2, GSAP, GSC, GSDMA, GSDMB, GSDMC,
GSDME, GSE1, GSK3A, GSK3B, GSKIP, GSN, GSPT1, GSPT2, GSR, GSS, GSTA1, GSTA2, GSTA3, GSTA4, GSTA5, GSTCD, GSTM4, GSTO1, GSTP1, GSTZ1, GSX1, GSX2, GTF2A1, GTF2A2, GTF2B,
GTF2E1, GTF2E2, GTF2F1, GTF2F2, GTF2H1, GTF2H2C, GTF2H3, GTF2H4, GTF2H5, GTF2I, GTF2IRD1, GTF3A, GTF3C1, GTF3C2, GTF3C3, GTF3C4, GTF3C5, GTF3C6, GTPBP1, GTPBP2, GTPBP3, GTPBP4, GTPBP8, GTSF1, GTSF1L,
GUCA2A, GUCD1, GUCY1A1, GUCY1A2, GUCY1B1, GUF1, GUK1, GULP1, GUSB, GVQW3, GXYLT1, GXYLT2, GYG1, GYPA, GYPB, GYPC, GYPE, GYS1, GZF1, GZMM, H1-0, H1-1, H1-10, H1-2, H1-3,
H1-4, H1-5, H2AC1, H2AC11, H2AC12, H2AC18, H2AC20, H2AC21, H2AC25, H2AC4, H2AC6, H2AC7, H2AJ, H2AX, H2AZ1, H2AZ2, H2BC1, H2BC11, H2BC12, H2BC13, H2BC14, H2BC15, H2BC17, H2BC21, H2BC26,
H2BC3, H2BC4, H2BC5, H2BC9, H2BK1, H3-3A, H3C1, H4C1, H6PD, HAAO, HABP2, HABP4, HACD1, HACD2, HACD3, HACD4, HACE1, HACL1, HACL2, HADH, HADHA, HADHB, HAGH, HAGHL, HAL,
HAMP, HAND1, HAND2, HAO1, HAP1, HAPLN1, HAPLN3, HAPSTR1, HARBI1, HARS1, HARS2, HAS1, HAS2, HAS3, HASPIN, HAT1, HAUS2, HAUS3, HAUS4, HAUS5, HAUS7, HAUS8, HAVCR1, HAVCR2, HAX1,
HBA1, HBD, HBE1, HBEGF, HBG1, HBG2, HBP1, HBQ1, HBS1L, HCCS, HCFC1, HCFC1R1, HCFC2, HCN1, HCN2, HCN3, HCN4, HCRTR1, HCRTR2, HCST, HDAC1, HDAC11, HDAC2, HDAC3, HDAC4,
HDAC5, HDAC6, HDAC7, HDAC8, HDAC9, HDDC2, HDDC3, HDGF, HDGFL2, HDGFL3, HDHD2, HDHD3, HDHD5, HDIP1, HDLBP, HEATR1, HEATR5A, HEATR5B, HEATR6, HEBP2, HECTD1, HECTD2, HECTD3, HECTD4, HECW1,
HECW2, HEG1, HELB, HELLS, HELQ, HELT, HELZ, HEMGN, HEMK1, HEMK2, HENMT1, HEPACAM, HEPACAM2, HEPH, HEPHL1, HERC1, HERC3, HERC4, HERC5, HERC6, HERPUD1, HERPUD2, HES1, HES2, HES3,
HES4, HES6, HES7, HESX1, HEXA, HEXB, HEXD, HEXIM1, HEXIM2, HEY1, HEY2, HEYL, HFM1, HGD, HGH1, HGS, HGSNAT, HHAT, HHATL, HHEX, HHIP, HHIPL1, HIBADH, HIBCH, HIC1,
HID1, HIF1A, HIF1AN, HIF3A, HIGD1A, HIGD2A, HIGD2B, HIKESHI, HILPDA, HINFP, HINT1, HINT2, HINT3, HIP1, HIP1R, HIPK1, HIPK2, HIPK3, HIRA, HIRIP3, HIVEP1, HIVEP2, HIVEP3, HJURP, HJV,
HK1, HK2, HK3, HKDC1, HLA-A, HLA-DMA, HLA-DMB, HLA-DOA, HLA-DPA1, HLA-DPB1, HLA-DRB1, HLCS, HLF, HLTF, HM13, HMBOX1, HMBS, HMCES, HMCN1, HMCN2, HMG20A, HMG20B, HMGA1, HMGA2, HMGB1,
HMGB2, HMGCL, HMGCLL1, HMGCR, HMGCS1, HMGN1, HMGN2, HMGN3, HMGN4, HMGN5, HMGXB3, HMGXB4, HMMR, HMOX1, HMOX2, HMX3, HNF1A, HNF4A, HNF4G, HNMT, HNRNPA0, HNRNPA1, HNRNPA2B1, HNRNPA3, HNRNPAB,
HNRNPC, HNRNPD, HNRNPDL, HNRNPF, HNRNPH1, HNRNPH2, HNRNPH3, HNRNPK, HNRNPL, HNRNPLL, HNRNPM, HNRNPR, HNRNPU, HNRNPUL1, HNRNPUL2, HNRNPUL2-BSCL2, HOATZ, HOGA1, HOMER1, HOMER2, HOMER3, HOMEZ, HOOK2, HOOK3, HOXA1,
HOXA13, HOXA4, HOXA5, HOXA6, HOXA7, HOXB2, HOXB3, HOXB4, HOXB5, HOXB6, HOXB9, HOXC10, HOXC12, HOXC13, HOXC4, HOXC5, HOXC6, HOXC9, HOXD1, HOXD10, HOXD11, HOXD12, HOXD3, HOXD8, HOXD9,
HP1BP3, HPCA, HPCAL1, HPD, HPDL, HPF1, HPGD, HPN, HPS1, HPS3, HPS4, HPS5, HPS6, HPSE, HPSE2, HR, HRAS, HRC, HRCT1, HRG, HRH1, HRH2, HRH3, HRK, HROB,
HS1BP3, HS2ST1, HS3ST1, HS3ST2, HS3ST3A1, HS3ST3B1, HS3ST5, HS3ST6, HS6ST1, HS6ST2, HS6ST3, HSBP1L1, HSCB, HSD11B1L, HSD17B1, HSD17B10, HSD17B11, HSD17B12, HSD17B14, HSD17B2, HSD17B4, HSD17B6, HSD17B7, HSD17B8, HSD3B7,
HSDL2, HSF1, HSF2BP, HSF4, HSF5, HSP90AA1, HSP90AB1, HSP90B1, HSPA12A, HSPA13, HSPA14, HSPA1A, HSPA1B, HSPA1L, HSPA2, HSPA4, HSPA4L, HSPA5, HSPA6, HSPA8, HSPA9, HSPB1, HSPB2, HSPB2-C11orf52, HSPB6,
HSPB7, HSPB9, HSPBAP1, HSPBP1, HSPD1, HSPE1, HSPE1-MOB4, HSPG2, HSPH1, HTATIP2, HTATSF1, HTD2, HTR1A, HTR1B, HTR1D, HTR1F, HTR3B, HTR3D, HTR3E, HTR4, HTR5A, HTR7, HTRA1, HTRA2, HTRA4,
HUNK, HUS1, HUS1B, HUWE1, HYAL1, HYAL2, HYAL3, HYAL4, HYCC1, HYCC2, HYDIN, HYI, HYKK, HYLS1, HYOU1, HYPK, IARS1, IARS2, IBA57, IBTK, ICA1, ICA1L, ICAM1, ICAM2, ICAM4,
ICAM5, ICE1, ICE2, ICMT, ID1, ID2, ID3, ID4, IDE, IDH1, IDH2, IDH3A, IDH3B, IDH3G, IDI1, IDNK, IDO1, IDO2, IDUA, IER2, IER3, IER3IP1, IER5, IER5L, IFFO1,
IFFO2, IFI16, IFI27, IFI27L1, IFI27L2, IFI30, IFI35, IFI44, IFI6, IFIT1, IFIT2, IFIT3, IFITM1, IFITM2, IFITM3, IFNAR1, IFNAR2, IFNGR1, IFNGR2, IFNK, IFNLR1, IFRD1, IFRD2, IFT122, IFT140,
IFT172, IFT20, IFT25, IFT38, IFT43, IFT46, IFT52, IFT54, IFT56, IFT70A, IFT70B, IFT74, IFT80, IFT81, IFT88, IFTAP, IGBP1, IGDCC3, IGDCC4, IGF1, IGF1R, IGF2, IGF2BP1, IGF2BP2, IGF2BP3,
IGF2R, IGFALS, IGFBP3, IGFBP4, IGFBP5, IGFBP6, IGFBP7, IGFL2, IGFL4, IGHD5-12, IGHD6-13, IGHE, IGHMBP2, IGKC, IGKV6D-41, IGLV1-36, IGLV1-40, IGLV1-47, IGLV1-51, IGLV10-54, IGLV11-55, IGLV2-33, IGLV3-10, IGLV3-12, IGLV3-16,
IGLV3-19, IGLV3-21, IGLV3-27, IGLV3-32, IGLV3-9, IGLV4-69, IGLV5-52, IGLV6-57, IGLV9-49, IGSF1, IGSF10, IGSF11, IGSF23, IGSF6, IGSF8, IGSF9, IK, IKBIP, IKBKB, IKBKE, IKBKG, IKZF1, IKZF2, IKZF3, IKZF4,
IKZF5, IL10RA, IL10RB, IL11, IL11RA, IL12A, IL12B, IL13RA1, IL15, IL15RA, IL17B, IL17C, IL17RA, IL17RB, IL17RC, IL17RD, IL17RE, IL18R1, IL18RAP, IL19, IL1A, IL1B, IL1R1, IL1R2, IL1RAP,
IL1RAPL1, IL1RAPL2, IL1RN, IL2, IL20, IL20RA, IL20RB, IL21, IL21R, IL22RA1, IL23A, IL23R, IL31RA, IL32, IL33R, IL34, IL36RN, IL4, IL40, IL4I1, IL4R, IL5, IL5RA, IL6, IL6R,
IL6ST, IL7, IL9, IL9R, ILDR1, ILF2, ILF3, ILK, ILKAP, ILRUN, IMMP1L, IMMP2L, IMMT, IMP3, IMP4, IMPA1, IMPA2, IMPACT, IMPDH1, IMPDH2, IMPG1, INA, INAFM1, INAFM2, INAVA,
INCA1, INCENP, INF2, ING1, ING2, ING3, ING4, ING5, INHA, INHBA, INHBE, INKA1, INKA2, INMT, INMT-MINDY4, INO80, INO80B, INO80B-WBP1, INO80C, INO80D, INO80E, INPP1, INPP4A, INPP4B, INPP5A,
INPP5B, INPP5D, INPP5E, INPP5F, INPP5K, INPPL1, INSIG1, INSIG2, INSL6, INSM1, INSR, INSRR, INSYN1, INSYN2B, INTS1, INTS10, INTS11, INTS12, INTS13, INTS14, INTS15, INTS2, INTS3, INTS4, INTS5,
INTS6, INTS6L, INTS7, INTS8, INTS9, INTU, INVS, IP6K1, IP6K2, IP6K3, IPMK, IPO11, IPO13, IPO4, IPO5, IPO7, IPO8, IPO9, IPPK, IQANK1, IQCB1, IQCC, IQCE, IQCF2, IQCF5,
IQCH, IQCK, IQCN, IQGAP1, IQGAP2, IQSEC1, IQSEC2, IRAG1, IRAG2, IRAK1, IRAK1BP1, IRAK2, IRAK4, IREB2, IRF1, IRF2, IRF2BP1, IRF2BP2, IRF2BPL, IRF3, IRF4, IRF6, IRF7, IRF8, IRF9,
IRGQ, IRS1, IRS2, IRX1, IRX2, IRX2-DT, IRX3, IRX5, IRX6, ISCA1, ISCA2, ISCU, ISG15, ISG20, ISG20L2, ISL1, ISL2, ISLR2, ISM1, ISM2, ISOC1, IST1, ISX, ISY1, ISYNA1,
ITCH, ITFG1, ITGA1, ITGA10, ITGA11, ITGA2, ITGA2B, ITGA3, ITGA4, ITGA5, ITGA6, ITGA7, ITGA8, ITGA9, ITGAE, ITGAL, ITGAM, ITGAV, ITGB1, ITGB1BP1, ITGB1BP2, ITGB2, ITGB3, ITGB3BP, ITGB4,
ITGB5, ITGB6, ITGB7, ITGB8, ITGBL1, ITIH2, ITIH4, ITIH5, ITK, ITLN2, ITM2A, ITM2B, ITM2C, ITPK1, ITPKA, ITPKC, ITPR1, ITPR2, ITPR3, ITPRID1, ITPRID2, ITPRIP, ITPRIPL2, ITSN1, ITSN2,
IVD, IVL, IVNS1ABP, IWS1, IYD, IZUMO1, IZUMO2, IZUMO4, JADE1, JADE2, JADE3, JAG1, JAG2, JAGN1, JAK1, JAK2, JAK3, JAKMIP1, JAKMIP2, JARID2, JAZF1, JDP2, JKAMP, JMJD1C, JMJD4,
JMJD6, JMJD7, JMJD8, JMY, JOSD1, JOSD2, JPH1, JPH2, JPH4, JPT1, JPT2, JRK, JRKL, JSRP1, JTB, JUN, JUNB, JUND, JUP, KALRN, KANK1, KANK2, KANK3, KANK4, KANSL1,
KANSL1L, KANSL2, KANSL3, KANTR, KARS1, KASH5, KAT14, KAT2A, KAT2B, KAT5, KAT6A, KAT6B, KAT7, KAT8, KATNA1, KATNAL1, KATNAL2, KATNB1, KATNBL1, KATNIP, KAZALD1, KAZN, KBTBD11, KBTBD2, KBTBD3,
KBTBD4, KBTBD6, KBTBD7, KBTBD8, KCMF1, KCNA1, KCNA2, KCNA3, KCNA4, KCNA6, KCNA7, KCNAB1, KCNAB2, KCNB1, KCNC1, KCNC2, KCNC3, KCNC4, KCND1, KCND2, KCND3, KCNE2, KCNE3, KCNE5, KCNF1,
KCNG1, KCNG3, KCNH1, KCNH2, KCNH4, KCNH5, KCNH6, KCNH7, KCNH8, KCNIP1, KCNIP2, KCNIP3, KCNIP4, KCNJ10, KCNJ11, KCNJ13, KCNJ2, KCNJ3, KCNJ4, KCNJ5, KCNJ5-AS1, KCNJ6, KCNJ8, KCNJ9, KCNK1,
KCNK12, KCNK13, KCNK2, KCNK3, KCNK5, KCNK6, KCNMA1, KCNMB2, KCNMB3, KCNMB4, KCNN1, KCNN2, KCNN3, KCNN4, KCNQ1, KCNQ2, KCNQ4, KCNQ5, KCNRG, KCNS1, KCNS2, KCNT1, KCNT2, KCP, KCTD1,
KCTD10, KCTD11, KCTD12, KCTD14, KCTD15, KCTD16, KCTD18, KCTD19, KCTD20, KCTD21, KCTD3, KCTD4, KCTD5, KCTD6, KCTD7, KCTD8, KCTD9, KDELR1, KDELR2, KDELR3, KDF1, KDM1A, KDM1B, KDM2A, KDM2B,
KDM3A, KDM3B, KDM4B, KDM4C, KDM4D, KDM5A, KDM5B, KDM5C, KDM6A, KDM6B, KDM7A, KDR, KDSR, KEAP1, KEL, KGD4, KHDC1, KHDC4, KHDRBS1, KHDRBS3, KHK, KHNYN, KHSRP, KIAA0040, KIAA0232,
KIAA0319, KIAA0319L, KIAA0513, KIAA0586, KIAA0753, KIAA0825, KIAA0930, KIAA1143, KIAA1191, KIAA1217, KIAA1328, KIAA1549, KIAA1586, KIAA1614, KIAA1671, KIAA1958, KIAA2012, KIAA2013, KICS2, KIDINS220, KIF11, KIF12, KIF13A, KIF13B, KIF14,
KIF15, KIF16B, KIF17, KIF18A, KIF18B, KIF19, KIF1A, KIF1B, KIF1C, KIF20A, KIF20B, KIF21A, KIF21B, KIF22, KIF23, KIF25, KIF26A, KIF26B, KIF27, KIF2A, KIF2C, KIF3A, KIF3B, KIF3C, KIF4A,
KIF5A, KIF5B, KIF5C, KIF9, KIFAP3, KIFBP, KIFC1, KIFC2, KIFC3, KIN, KIRREL1, KIRREL2, KIRREL3, KISS1R, KIT, KITLG, KIZ, KLB, KLC1, KLC2, KLC4, KLF1, KLF10, KLF11, KLF13,
KLF14, KLF15, KLF16, KLF2, KLF3, KLF4, KLF5, KLF6, KLF7, KLHDC1, KLHDC10, KLHDC2, KLHDC3, KLHDC4, KLHDC7A, KLHDC8A, KLHDC8B, KLHDC9, KLHL1, KLHL11, KLHL12, KLHL14, KLHL15, KLHL17, KLHL18,
KLHL2, KLHL20, KLHL21, KLHL22, KLHL23, KLHL24, KLHL26, KLHL27, KLHL28, KLHL29, KLHL3, KLHL32, KLHL33, KLHL35, KLHL36, KLHL38, KLHL4, KLHL40, KLHL41, KLHL42, KLHL5, KLHL6, KLHL7, KLHL8, KLHL9,
KLK1, KLK10, KLK11, KLK12, KLK13, KLK15, KLK2, KLK5, KLK6, KLK7, KLK8, KLKB1, KLLN, KLRC2, KLRC4-KLRK1, KLRG1, KLRG2, KLRK1, KMO, KMT2A, KMT2B, KMT2C, KMT2D, KMT2E, KMT5A,
KMT5B, KMT5C, KNG1, KNL1, KNOP1, KNSTRN, KNTC1, KPNA1, KPNA2, KPNA3, KPNA4, KPNA5, KPNA6, KPNA7, KPNB1, KPTN, KRABD1, KRABD2, KRABD3, KRABD5, KRAS, KRCC1, KREMEN1, KREMEN2, KRI1,
KRIT1, KRR1, KRT10, KRT10-AS1, KRT13, KRT15, KRT16, KRT17, KRT18, KRT19, KRT2, KRT23, KRT3, KRT33A, KRT38, KRT4, KRT5, KRT6A, KRT7, KRT75, KRT77, KRT8, KRT80, KRT81, KRT86,
KRTAP10-2, KRTAP10-6, KRTAP12-1, KRTAP13-3, KRTAP2-1, KRTAP2-3, KRTAP2-4, KRTAP3-1, KRTAP3-2, KRTAP4-6, KRTAP4-9, KRTAP5-10, KRTAP5-7, KRTAP6-1, KRTAP7-1, KRTCAP2, KRTCAP3, KRTDAP, KSR1, KSR2, KTI12, KTN1, KXD1, KYAT1, KYAT3,
KYNU, L1CAM, L1TD1, L2HGDH, L3HYPDH, L3MBTL1, L3MBTL3, L3MBTL4, LACC1, LACTB, LACTB2, LAD1, LAGE3, LAMA1, LAMA2, LAMA3, LAMA4, LAMA5, LAMB1, LAMB2, LAMB3, LAMB4, LAMC1, LAMC2, LAMC3,
LAMP1, LAMP3, LAMTOR1, LAMTOR2, LAMTOR4, LAMTOR5, LANCL1, LAP3, LAPTM4A, LAPTM4B, LARGE2, LARP1, LARP1B, LARP4, LARP7, LARS1, LARS2, LAS1L, LASP1, LASP1NB, LAT2, LATS1, LATS2, LAYN, LBH,
LBHD1, LBP, LBR, LBX2, LCA5, LCA5L, LCAT, LCLAT1, LCMT1, LCMT2, LCN12, LCN2, LCN8, LCOR, LCORL, LCP1, LCP2, LCTL, LDAF1, LDAH, LDB1, LDB2, LDB3, LDHA, LDHB,
LDHC, LDLR, LDLRAD3, LDLRAD4, LDLRAP1, LEAP2, LEF1, LEFTY1, LEKR1, LEMD1, LEMD2, LEMD3, LENEP, LENG8, LEO1, LEPR, LEPROT, LEPROTL1, LETM1, LETM2, LETMD1, LFNG, LGALS1, LGALS12, LGALS2,
LGALS3, LGALS3BP, LGALS8, LGALS9C, LGALSL, LGI1, LGI4, LGMN, LGR4, LGR5, LGR6, LGSN, LHB, LHCGR, LHFPL1, LHFPL2, LHFPL3, LHFPL4, LHFPL5, LHFPL6, LHX1, LHX2, LHX3, LHX4, LHX5,
LHX8, LHX9, LIAS, LIAT1, LIFR, LIG1, LIG3, LIG4, LILRA1, LILRA2, LILRA4, LIMA1, LIMCH1, LIMD1, LIMD2, LIMK2, LIMS1, LIMS2, LIN28A, LIN28B, LIN37, LIN52, LIN54, LIN7A, LIN7B,
LIN7C, LIN9, LINC02218, LINC02694, LINC02898, LINC02961, LINC03040, LINC03041, LINC03042, LINC03043, LINS1, LIPA, LIPC, LIPH, LIPT1, LIPT2, LITAF, LITAFD, LIX1, LIX1L, LLGL1, LLGL2, LLPH, LMAN1, LMAN2,
LMAN2L, LMBR1, LMBRD1, LMBRD2, LMCD1, LMF1, LMF2, LMLN, LMNA, LMNB1, LMNB2, LMNTD1, LMNTD2, LMO1, LMO2, LMO3, LMO4, LMO7, LMOD1, LMTK1, LMTK2, LMX1B, LNP1, LNPEP, LNPK,
LNX1, LNX2, LOC100505841, LOC102723971, LOC112694756, LOC400499, LOC402624, LOC645967, LOC730098, LONP1, LONP2, LONRF1, LONRF3, LOX, LOXHD1, LOXL1, LOXL2, LOXL3, LOXL4, LPAR1, LPAR2, LPAR3, LPAR4, LPAR5, LPAR6,
LPCAT1, LPCAT2, LPCAT3, LPCAT4, LPGAT1, LPIN1, LPIN2, LPIN3, LPP, LPXN, LRAT, LRATD1, LRATD2, LRBA, LRCH1, LRCH3, LRCH4, LRFN2, LRFN4, LRFN5, LRG1, LRIF1, LRIG1, LRIG2, LRIG3,
LRIT2, LRMDA, LRP1, LRP10, LRP11, LRP12, LRP1B, LRP2, LRP2BP, LRP3, LRP4, LRP5, LRP5L, LRP6, LRP8, LRPAP1, LRPPRC, LRR1, LRRC1, LRRC14, LRRC15, LRRC17, LRRC20, LRRC23, LRRC24,
LRRC25, LRRC27, LRRC28, LRRC3, LRRC31, LRRC32, LRRC34, LRRC36, LRRC37A3, LRRC37B, LRRC38, LRRC3B, LRRC3C, LRRC4, LRRC40, LRRC41, LRRC42, LRRC45, LRRC46, LRRC47, LRRC49, LRRC4C, LRRC52, LRRC55, LRRC56,
LRRC57, LRRC58, LRRC59, LRRC61, LRRC63, LRRC7, LRRC71, LRRC73, LRRC74B, LRRC75A, LRRC75B, LRRC8A, LRRC8B, LRRC8C, LRRC8D, LRRC8E, LRRC9, LRRCC1, LRRFIP1, LRRFIP2, LRRIQ1, LRRIQ3, LRRK1, LRRN1, LRRN2,
LRRN4, LRRTM3, LRRTM4, LRSAM1, LRTM1, LRTOMT, LRWD1, LSAMP, LSG1, LSM1, LSM10, LSM11, LSM14A, LSM14B, LSM2, LSM3, LSM4, LSM5, LSM6, LSM7, LSM8, LSMEM1, LSP1, LSR, LSS,
LST1, LTA4H, LTAP1, LTBP1, LTBP2, LTBP3, LTBP4, LTBR, LTF, LTK, LTN1, LTO1, LTV1, LUC7L, LUC7L2, LUC7L3, LUM, LURAP1, LURAP1L, LUZP1, LUZP6, LVRN, LY6D, LY6E, LY6G5C,
LY6G6D, LY6G6E, LY6G6F, LY6K, LY75, LYG2, LYL1, LYN, LYPD1, LYPD3, LYPD5, LYPD6B, LYPLA1, LYPLA2, LYPLAL1, LYRM1, LYRM2, LYRM4, LYRM7, LYRM9, LYSET, LYSMD1, LYSMD2, LYSMD3, LYST,
LYZ, LZIC, LZTFL1, LZTR1, LZTS1, LZTS2, LZTS3, M1AP, M6PR, MAB21L1, MAB21L2, MAB21L3, MAB21L4, MACC1, MACF1, MACIR, MACO1, MACROD1, MACROD2, MACROH2A1, MACROH2A2, MAD1L1, MAD2L1, MAD2L1BP, MAD2L2,
MADCAM1, MADD, MAEA, MAF, MAF1, MAFA, MAFB, MAFF, MAFG, MAFK, MAG, MAGEA12, MAGEB2, MAGEB3, MAGEC1, MAGEC2, MAGED1, MAGED2, MAGEF1, MAGEL2, MAGI1, MAGI2, MAGI3, MAGOH, MAGOHB,
MAGT1, MAIP1, MAJIN, MAK, MAK16, MAL, MAL2, MALL, MALRD1, MALSU1, MALT1, MAMDC2, MAMDC4, MAML1, MAML2, MAML3, MAMLD1, MAMSTR, MAN1A1, MAN1A2, MAN1B1, MAN1C1, MAN2A1, MAN2A2, MAN2B1,
MAN2B2, MAN2C1, MANBA, MANBAL, MANEA, MANEAL, MANF, MANSC1, MANSC4, MAP1A, MAP1B, MAP1LC3A, MAP1LC3B, MAP1LC3B2, MAP1S, MAP2, MAP2K1, MAP2K2, MAP2K3, MAP2K4, MAP2K5, MAP2K6, MAP2K7, MAP3K1, MAP3K11,
MAP3K12, MAP3K13, MAP3K14, MAP3K15, MAP3K2, MAP3K20, MAP3K21, MAP3K3, MAP3K4, MAP3K5, MAP3K6, MAP3K7, MAP3K7CL, MAP3K8, MAP3K9, MAP4, MAP4K1, MAP4K2, MAP4K3, MAP4K4, MAP4K5, MAP6D1, MAP7, MAP7D1, MAP7D2,
MAP7D3, MAP9, MAPDA, MAPK1, MAPK10, MAPK11, MAPK12, MAPK13, MAPK14, MAPK1IP1L, MAPK3, MAPK6, MAPK7, MAPK8, MAPK8IP1, MAPK8IP2, MAPK8IP3, MAPK9, MAPKAP1, MAPKAPK2, MAPKAPK3, MAPKAPK5, MAPKBP1, MAPRE3, MAPT,
MARCHF1, MARCHF10, MARCHF2, MARCHF3, MARCHF4, MARCHF5, MARCHF6, MARCHF7, MARCHF8, MARCKS, MARCKSL1, MARF1, MARK1, MARK2, MARK3, MARK4, MARS1, MARS2, MARVELD1, MARVELD2, MARVELD3, MAS1, MASP1, MASP2, MAST1,
MAST2, MAST4, MASTL, MAT1A, MAT2A, MAT2B, MATCAP1, MATCAP2, MATK, MATN1, MATN2, MATN3, MATN4, MATR3, MAU2, MAVS, MAX, MAZ, MB21D2, MBD1, MBD2, MBD3, MBD3L1, MBD4, MBD5,
MBD6, MBIP, MBL2, MBLAC1, MBLAC2, MBNL1, MBNL2, MBNL3, MBOAT1, MBOAT2, MBOAT4, MBOAT7, MBP, MBTD1, MBTPS1, MBTPS2, MC1R, MCAM, MCAT, MCC, MCCC1, MCCC2, MCCD1, MCEE, MCF2,
MCF2L, MCF2L2, MCFD2, MCHR1, MCIDAS, MCL1, MCM10, MCM2, MCM3, MCM3AP, MCM4, MCM5, MCM6, MCM7, MCM8, MCM9, MCMBP, MCOLN1, MCOLN2, MCOLN3, MCPH1, MCRIP1, MCRIP2, MCRS1, MCTP1,
MCTS1, MCU, MCUR1, MDC1, MDFI, MDGA2, MDH1, MDH1B, MDH2, MDK, MDM2, MDM4, MDN1, MDP1, MDS2, ME1, ME3, MEA1, MEAF6, MEAK7, MECOM, MECP2, MECR, MED1, MED11,
MED12, MED12L, MED13, MED13L, MED14, MED15, MED16, MED17, MED18, MED19, MED20, MED21, MED22, MED23, MED24, MED25, MED26, MED27, MED28, MED29, MED30, MED31, MED4, MED6, MED8,
MED9, MEF2A, MEF2B, MEF2C, MEF2D, MEGF10, MEGF11, MEGF6, MEGF8, MEGF9, MEI1, MEIOC, MEIS1, MEIS2, MEIS3, MELK, MELTF, MEMO1, MEN1, MEOX1, MEP1A, MEPCE, MEPE, MERTK, MESD,
MESP1, MESP2, MEST, MET, METAP1, METAP1D, METAP2, METRN, METRNL, METTL1, METTL13, METTL14, METTL15, METTL16, METTL17, METTL18, METTL21A, METTL22, METTL23, METTL24, METTL25, METTL25B, METTL26, METTL27, METTL2A,
METTL2B, METTL3, METTL4, METTL5, METTL6, METTL8, METTL9, MEX3A, MEX3B, MEX3C, MEX3D, MFAP1, MFAP2, MFAP3, MFAP3L, MFAP4, MFAP5, MFF, MFGE8, MFHAS1, MFN1, MFN2, MFNG, MFSD1, MFSD11,
MFSD12, MFSD2A, MFSD2B, MFSD6, MFSD6L, MFSD8, MGA, MGARP, MGAT1, MGAT2, MGAT3, MGAT4A, MGAT4B, MGAT5, MGAT5B, MGLL, MGME1, MGMT, MGP, MGRN1, MGST1, MGST2, MGST3, MIA2, MIA3,
MIB1, MIB2, MICAL1, MICAL2, MICAL3, MICALL1, MICALL2, MICB, MICOS10, MICOS10-NBL1, MICU1, MICU2, MICU3, MID1, MID1IP1, MIDN, MIEF1, MIEF2, MIEN1, MIER1, MIER2, MIF4GD, MIGA1, MIGA2, MIIP,
MILR1, MIMS1, MINAR1, MINDY1, MINDY2, MINDY3, MINDY4, MINK1, MINPP1, MIOS, MIP, MIPEP, MIPOL1, MIR1915HG, MIR9-1HG, MIS12, MIS18A, MIS18BP1, MISFA, MISO1, MISP, MISP3, MITD1, MITF, MIX23,
MIXL1, MKI67, MKKS, MKLN1, MKNK1, MKNK2, MKRN1, MKRN2, MKRN2OS, MKRN3, MKX, MLC1, MLEC, MLF1, MLF2, MLH1, MLIP, MLKL, MLLT1, MLLT10, MLLT11, MLLT3, MLLT6, MLNR, MLPH,
MLST8, MLX, MLXIP, MLXIPL, MMAA, MMACHC, MMADHC, MMD, MME, MMP10, MMP11, MMP15, MMP16, MMP17, MMP19, MMP2, MMP24OS, MMP25, MMP26, MMP3, MMP7, MMP9, MMRN1, MMRN2, MMS19,
MMS22L, MMUT, MN1, MNAT1, MND1, MNMIP1, MNS1, MNT, MNX1, MOAP1, MOB1A, MOB1B, MOB3A, MOB3B, MOB3C, MOB4, MOBP, MOCOS, MOCS2, MOCS3, MOGAT1, MOGAT2, MOGAT3, MOGS, MOK
